GPI anchor phospholipase D activity
Saccharomyces cerevisiae S288C, Gene Ontology annotations

Catalysis of the reaction: glycoprotein phosphatidylinositol + H2O = phosphatidate + glycoprotein inositol, by cleavage of the second phosphodiester bond between the phosphate and phospholipid.

Identifier: GO:0004621
Synonyms: glycoprotein-phosphatidylinositol phosphatidohydrolase activity; glycosylphosphatidyl inositol-anchor protein phospholipase D activity; GPI-PLD activity
Parent terms: is a D-type glycerophospholipase activity
Aspect: molecular function
Evidence codes: IBA biological aspect of ancestor

Genes annotated directly (1):
- YJL132W (uncharacterized protein): enables, IBA
